Organism: Bos taurus
Source: Gene Ontology annotations
Aspect: biological process
Evidence codes: IBA biological aspect of ancestor; IEA electronic annotation; ISS sequence or structural similarity

Genes annotated directly (8):
- KCTD13 (potassium channel tetramerization domain containing 13): involved in, IBA; IEA; ISS
- FBXW7 (F-box and WD repeat domain containing 7): involved in, ISS; IEA
- KLHDC2 (kelch domain containing 2): involved in, ISS; IEA
- ASB2 (ankyrin repeat and SOCS box containing 2): involved in, IBA; IEA; ISS
- VCP (valosin containing protein): involved in, IBA; IEA; ISS
- RNF186 (ring finger protein 186): involved in, IEA; ISS; IBA
- RNF34 (ring finger protein 34): involved in, IEA; ISS; IBA
- NFE2L2 (NFE2 like bZIP transcription factor 2): involved in, IEA; ISS

Genes annotated directly: involved in, IBA (85):
- UBE2U (ubiquitin conjugating enzyme E2 U)
- KLHL27 (kelch like family member 27)
- KLHL24 (kelch like family member 24)
- KCTD2 (potassium channel tetramerization domain containing 2)
- KLHL29 (kelch like family member 29)
- KCTD5 (potassium channel tetramerization domain containing 5)
- AFG2B (AFG2 AAA ATPase homolog B)
- UBXN2A (UBX domain protein 2A)
- PSMC2 (proteasome 26S subunit, ATPase 2)
- KLHL11 (kelch like family member 11)
- RNF145 (ring finger protein 145)
- PSMA7 (proteasome 20S subunit alpha 7)
- SPSB4 (splA/ryanodine receptor domain and SOCS box containing 4)
- PSMD6 (proteasome 26S subunit, non-ATPase 6)
- TRIM71 (tripartite motif containing 71)
- STUB1 (STIP1 homology and U-box containing protein 1)
- KLHL12 (kelch like family member 12)
- LOC517884 (PRAME family member 12)
- LOC101906182 (E3 ubiquitin-protein ligase SIAH1-like)
- TRIM72 (tripartite motif containing 72)
- LRRC75A (leucine rich repeat containing 75A)
- ASB14 (ankyrin repeat and SOCS box containing 14)
- SPSB1 (splA/ryanodine receptor domain and SOCS box containing 1)
- PSMC6 (proteasome 26S subunit, ATPase 6)
- KLHL9 (kelch like family member 9)
- PSMD7 (proteasome 26S subunit, non-ATPase 7)
- HECTD1 (HECT domain E3 ubiquitin protein ligase 1)
- UBXN7 (UBX domain protein 7)
- KLHL4 (kelch like family member 4)
- PSMB10 (proteasome 20S subunit beta 10)
- RNF181 (ring finger protein 181)
- FBXO10 (F-box protein 10)
- SYVN1 (synoviolin 1)
- KLHL2 (kelch like family member 2)
- PSMB6 (proteasome 20S subunit beta 6)
- KLHL21 (kelch like family member 21)
- SMURF1 (SMAD specific E3 ubiquitin protein ligase 1)
- PSMD4 (proteasome 26S subunit ubiquitin receptor, non-ATPase 4)
- TRIP12 (thyroid hormone receptor interactor 12)
- KLHL17 (kelch like family member 17)
- PSMA2 (proteasome 20S subunit alpha 2)
- PSMA3 (proteasome 20S subunit alpha 3)
- IVNS1ABP (influenza virus NS1A binding protein)
- RANBP9 (RAN binding protein 9)
- ARMC8 (armadillo repeat containing 8)
- A0A3Q1LX83
- DCAF11 (DDB1 and CUL4 associated factor 11)
- PSMA4 (proteasome 20S subunit alpha 4)
- KLHL32 (kelch like family member 32)
- PSMC4 (proteasome 26S subunit, ATPase 4)
- RNF139 (ring finger protein 139)
- KBTBD12 (kelch repeat and BTB domain containing 12)
- RHOBTB3 (Rho related BTB domain containing 3)
- UBE2B (ubiquitin conjugating enzyme E2 B)
- ERCC8 (ERCC excision repair 8, CSA ubiquitin ligase complex subunit)
- DTX2 (deltex E3 ubiquitin ligase 2)
- ASB1 (ankyrin repeat and SOCS box containing 1)
- SIAH2 (siah E3 ubiquitin protein ligase 2)
- KLHL6 (kelch like family member 6)
- GID8 (GID complex subunit 8 homolog)
- SHARPIN (SHANK associated RH domain interactor)
- FEM1A (fem-1 homolog A)
- LOC100336539 (E3 ubiquitin-protein ligase SIAH1-like)
- NPLOC4 (NPL4 homolog, ubiquitin recognition factor)
- CCIN (calicin)
- KLHL3 (kelch like family member 3)
- NSFL1C (NSFL1 cofactor)
- GID4 (GID complex subunit 4 homolog)
- DTX1 (deltex E3 ubiquitin ligase 1)
- TRIM2 (tripartite motif containing 2)
- KLHL38 (kelch like family member 38)
- SIAH3 (siah E3 ubiquitin protein ligase family member 3)
- SIAH1 (siah E3 ubiquitin protein ligase 1)
- UBE3D (ubiquitin protein ligase E3D)
- PCNP (PEST proteolytic signal containing nuclear protein)
- RANBP10 (RAN binding protein 10)
- KLHL10 (kelch like family member 10)
- KLHL23 (kelch like family member 23)
- PSMD8 (proteasome 26S subunit, non-ATPase 8)
- PSMD2 (proteasome 26S subunit ubiquitin receptor, non-ATPase 2)
- KLHL13 (kelch like family member 13)
- DTX3L (deltex E3 ubiquitin ligase 3L)
- KLHL36 (kelch like family member 36)
- LOC100299783 (PRAME family member 8)
- KLHL30 (kelch like family member 30)

Genes annotated directly: involved in, IEA; IBA (11):
- A0A3Q1LND7
- KCMF1 (potassium channel modulatory factor 1)
- MAEA (macrophage erythroblast attacher, E3 ubiquitin ligase)
- PSMA1 (proteasome 20S subunit alpha 1)
- PSMA5 (proteasome 20S subunit alpha 5)
- PSMA6 (proteasome 20S subunit alpha 6)
- PSMB3 (proteasome 20S subunit beta 3)
- PSMB8 (proteasome 20S subunit beta 8)
- RAD23A (RAD23 homolog A, nucleotide excision repair protein)
- RAD23B (RAD23 homolog B, nucleotide excision repair protein)
- RMND5A (required for meiotic nuclear division 5 homolog A)

Genes annotated directly: involved in, IEA (56):
ARRB2 MDM2 CUL4B KAT5 FBXO28 WWP2 ARMC5 RAB40B DCAF13 UBR1 DERL1 LTN1 CLOCK PSMB1 SIRT2 ARIH2 FBXL19 HERC2 SPOPL TBX21 USP14 FBXW8 BAG6 CUL3 SKP2
SIRT1 RNF122 FBXO9 PML RBCK1 RNF7 KCTD17 SOCS7 PSMB7 A0A3Q1M862 RMND5B NDFIP2 FBXO11 KIF14 BTRC TOPORS AMBRA1 ATXN3 NEDD4L FBXO44 KCTD10 LRRC58 FBXL17 TRIM28 TRIM26
PSMF1 DCAF1 A0AAA9TGT8 UBR4 FBXL3 ANAPC11

Genes annotated directly: involved in, ISS; IBA (4):
CRBN, DDB1, SPSB3, UBE2W

Genes annotated directly: involved in, ISS (8):
- TRIM9 (tripartite motif containing 9)
- KLHDC3 (kelch domain containing 3)
- SOCS2 (suppressor of cytokine signaling 2)
- ASB11 (ankyrin repeat and SOCS box containing 11)
- SOD1 (superoxide dismutase 1)
- RNF126 (ring finger protein 126)
- DDIT3 (DNA damage inducible transcript 3)
- ZSWIM8 (zinc finger SWIM-type containing 8)

Genes annotated directly: involved in, ISS; IBA; IEA (5):
FEM1C, KLHL20, PSMC5, SPOP, ZNRF1

Genes annotated directly: involved in, IBA; IEA (16):
- APPBP2 (amyloid beta precursor protein binding protein 2)
- ASB7 (ankyrin repeat and SOCS box containing 7)
- CUL4A (cullin 4A)
- DTX4 (deltex E3 ubiquitin ligase 4)
- FBXO45 (F-box protein 45)
- HECTD3 (HECT domain E3 ubiquitin protein ligase 3)
- KBTBD6 (kelch repeat and BTB domain containing 6)
- KLHL42 (kelch like family member 42)
- MARCHF6 (membrane associated ring-CH-type finger 6)
- NHLRC1 (NHL repeat containing E3 ubiquitin protein ligase 1)
- PSMB2 (proteasome 20S subunit beta 2)
- PSMB4 (proteasome 20S subunit beta 4)
- PSMB5 (proteasome 20S subunit beta 5)
- PSMB9 (proteasome 20S subunit beta 9)
- SH3BGRL (SH3 domain binding glutamate rich protein like)
- TNFAIP1 (TNF alpha induced protein 1)

Further genes annotated to more specific terms (77):
- AKIRIN2 (akirin 2)
- AMN1 (antagonist of mitotic exit network 1 homolog)
- ANAPC1 (anaphase promoting complex subunit 1)
- ANAPC10 (anaphase promoting complex subunit 10)
- ANAPC13 (anaphase promoting complex subunit 13)
- ANAPC15 (anaphase promoting complex subunit 15)
- ANAPC16 (anaphase promoting complex subunit 16)
- ANAPC2 (anaphase promoting complex subunit 2)
- ANAPC4 (anaphase promoting complex subunit 4)
- ANAPC5 (anaphase promoting complex subunit 5)
- ANAPC7 (anaphase promoting complex subunit 7)
- ASCC2 (activating signal cointegrator 1 complex subunit 2)
- ASCC3 (activating signal cointegrator 1 complex subunit 3)
- ATE1 (arginyltransferase 1)
- CCNF (cyclin F)
- CDC16 (cell division cycle 16)
- CDC20 (cell division cycle 20)
- CDC20B (cell division cycle 20B)
- CDC23 (cell division cycle 23)
- CDC26 (cell division cycle 26)
- CDC27 (cell division cycle 27)
- CUL1 (cullin 1)
- CUL2 (cullin 2)
- DCAF12 (DDB1 and CUL4 associated factor 12)
- DMAC2 (distal membrane arm assembly component 2)
- E1BJ20
- ECRG4 (ECRG4 augurin precursor)
- ELOC (elongin C)
- F1MKA7
- FBXL12 (F-box and leucine rich repeat protein 12)
- FBXL14 (F-box and leucine rich repeat protein 14)
- FBXL15 (F-box and leucine rich repeat protein 15)
- FBXL18 (F-box and leucine rich repeat protein 18)
- FBXL2 (F-box and leucine rich repeat protein 2)
- FBXL20 (F-box and leucine rich repeat protein 20)
- FBXL21 (F-box and leucine rich repeat protein 21)
- FBXL22 (F-box and leucine rich repeat protein 22)
- FBXL4 (F-box and leucine rich repeat protein 4)
- FBXL5 (F-box and leucine rich repeat protein 5)
- FBXL6 (F-box and leucine rich repeat protein 6)
- FBXL7 (F-box and leucine rich repeat protein 7)
- FBXL8 (F-box and leucine rich repeat protein 8)
- FBXO2 (F-box protein 2)
- FBXO3 (F-box protein 3)
- FBXO38 (F-box protein 38)
- FBXO39 (F-box protein 39)
- FBXO4 (F-box protein 4)
- FBXO42 (F-box protein 42)
- FBXO46 (F-box protein 46)
- FBXO48 (F-box protein 48)
- FBXO6 (F-box protein 6)
- FBXW11 (F-box and WD repeat domain containing 11)
- FBXW5 (F-box and WD repeat domain containing 5)
- FEM1B (fem-1 homolog B)
- FZR1 (fizzy and cell division cycle 20 related 1)
- G3MXN8
- KLHDC1 (kelch domain containing 1)
- KLHDC10 (kelch domain containing 10)
- KLHL15 (kelch like family member 15)
- LOC112446327 (cullin-1-like)
- LOC112448833 (S-phase kinase-associated protein 1-like)
- LOC132343864 (elongin-B-like)
- LOC508086 (F-box only protein 27)
- LOC786995 (F-box only protein 27-like)
- NCCRP1 (NCCRP1, F-box associated domain containing)
- NEMF (nuclear export mediator factor)
- RBX1 (ring-box 1)
- RIOK3 (RIO kinase 3)
- RNF10 (ring finger protein 10)
- SKP1 (S-phase kinase associated protein 1)
- TRIP4 (thyroid hormone receptor interactor 4)
- TRPC4AP (transient receptor potential cation channel subfamily C member 4 associated protein)
- UBE2C (ubiquitin conjugating enzyme E2 C)
- UBE2S (ubiquitin conjugating enzyme E2 S)
- UBR2 (ubiquitin protein ligase E3 component n-recognin 2)
- UBR3 (ubiquitin protein ligase E3 component n-recognin 3)
- ZNF574 (zinc finger protein 574)

GO term: proteasome-mediated ubiquitin-dependent protein catabolic process
The chemical reactions and pathways resulting in the breakdown of a protein or peptide by hydrolysis of its peptide bonds, initiated by the covalent attachment of ubiquitin, and mediated by the proteasome.
Identifier: GO:0043161
Synonyms: proteasomal pathway; proteasomal ubiquitin-dependent protein breakdown; proteasomal ubiquitin-dependent protein catabolic process; proteasomal ubiquitin-dependent protein catabolism; proteasomal ubiquitin-dependent protein degradation
Parent terms: is a ubiquitin-dependent protein catabolic process; is a proteasomal protein catabolic process
Child terms with annotated genes: anaphase-promoting complex-dependent catabolic process (22); SCF-dependent proteasomal ubiquitin-dependent protein catabolic process (42); ubiquitin-dependent protein catabolic process via the N-end rule pathway (5); cytoplasm protein quality control by the ubiquitin-proteasome system (2); nuclear protein quality control by the ubiquitin-proteasome system (3); ubiquitin-dependent protein catabolic process via the C-end degron rule pathway (15); ribosome-associated ubiquitin-dependent protein catabolic process (8)
